Organism: Bos taurus
Source: Gene Ontology annotations
Aspect: biological process
Evidence codes: IEA electronic annotation

Genes annotated directly (2):
- LOC112441915 (uncharacterized LOC112441915): involved in, IEA
- LOC112442108 (uncharacterized LOC112442108): involved in, IEA

Complexes and other annotated entities (5):
- U2 spliceosomal RNA (ENSBTAG00000044401.2): involved in, IEA
- U2 spliceosomal RNA (ENSBTAG00000043875.2): involved in, IEA
- U2 spliceosomal RNA (ENSBTAG00000044571.3): involved in, IEA
- U2 spliceosomal RNA (ENSBTAG00000043874.2): involved in, IEA
- U2 spliceosomal RNA (ENSBTAG00000043751.2): involved in, IEA

GO term: mRNA branch site recognition
Recognition of the pre-mRNA branch site sequence by components of the assembling spliceosome.
Identifier: GO:0000348
Synonyms: nuclear mRNA branch site recognition
Parent terms: is a protein-RNA complex assembly; part of spliceosomal complex assembly
